Curated Gene Ontology annotations of one organism
Evidence codes: IDA direct assay

negative regulation of endopeptidase activity (biological process, GO:0010951)
- C0HLV1 (Trypsin inhibitor 1): involved in, IDA PMID:33118348

serine-type endopeptidase inhibitor activity (molecular function, GO:0004867)
- C0HLV1: enables, IDA PMID:33118348

Organism: Beta vulgaris subsp. vulgaris
